15574777-Table3
Homo sapiens, Harmonizome dataset GeneSigDB Published Gene Signatures

Study: PMID:15574777
Link: http://genesigdb.org/genesigdb/signaturedetail.jsp?signatureId=15574777-Table3
Set type: PubMedID
Association: gene-PubMedID associations by PubMedID of publication reporting gene signature
Measurement: association by data aggregation

Genes (16):
- ADGRG6 (adhesion G protein-coupled receptor G6)
- CHPT1 (choline phosphotransferase 1)
- CTSV (cathepsin V)
- FUT8 (fucosyltransferase 8)
- HACD2 (3-hydroxyacyl-CoA dehydratase 2)
- LETMD1 (LETM1 domain containing 1)
- LPCAT1 (lysophosphatidylcholine acyltransferase 1)
- MAD2L1 (mitotic arrest deficient 2 like 1)
- MTDH (metadherin)
- PDIA4 (protein disulfide isomerase family A member 4)
- PFKP (phosphofructokinase, platelet)
- RHBDF1 (rhomboid 5 homolog 1)
- RHBDF2 (rhomboid 5 homolog 2)
- SCUBE2 (signal peptide, CUB domain and EGF like domain containing 2)
- SLC7A1 (solute carrier family 7 member 1)
- TMEM45A (transmembrane protein 45A)
